Organism: Macaca mulatta
Source: Gene Ontology annotations
Aspect: biological process
Evidence codes: IEA electronic annotation

Genes annotated directly (1):
- EFEMP2 (EGF containing fibulin extracellular matrix protein 2): involved in, IEA

Further genes annotated to more specific terms (5):
CHADL COLGALT1 EMILIN1 RB1 TNXB

GO term: regulation of collagen fibril organization
Any process that modulates the frequency, rate or extent of collagen fibril organization.
Identifier: GO:1904026
Synonyms: regulation of collagen fibril organisation; regulation of fibrillar collagen organization
Parent terms: is a regulation of extracellular matrix organization
Regulates: regulates collagen fibril organization
Child terms with annotated genes: negative regulation of collagen fibril organization (2); positive regulation of collagen fibril organization (4)
